Organism: Homo sapiens
Source: Gene Ontology annotations
Aspect: biological process
Evidence codes: IEA electronic annotation; ISS sequence or structural similarity; NAS non-traceable author statement; TAS traceable author statement

Genes annotated directly (2):
- NPHS1 (NPHS1 adhesion molecule, nephrin): involved in, TAS PMID:9660941; ISS; IEA
- PTPRO (protein tyrosine phosphatase receptor type O): involved in, NAS PMID:20633639; ISS; IEA

GO term: slit diaphragm assembly
The aggregation, arrangement and bonding together of a set of components to form a slit diaphragm, specialized cell-cell junction found between the interdigitating foot processes of the glomerular epithelium (the podocytes) in the vertebrate kidney, which is adapted for facilitating glomerular filtration.
Identifier: GO:0036060
Parent terms: is a filtration diaphragm assembly
